Hemochromatosis type 3
Homo sapiens, Enrichr library Rare Diseases AutoRIF ARCHS4 Predictions

Set type: genes associated with a disease
Resource: https://amp.pharm.mssm.edu/geneshot/

Genes (200):
SERPINC1, C4B, LRP10, MLXIPL, HPR, SEC16B, ORM2, HEXB, SERPINA7, SEMA4G, SERPING1, HNMT, TNFRSF1A, TNS3, ABCD1, NUCB1, ADH1C, BCL3, MST1, SERPINA1, CD68, SLCO2B1, PON1, HGD, SELENOP,
CTSZ, ADH1A, C8B, SQOR, ARG1, F11, SEPHS2, C4BPA, PAH, SLC2A2, ENTPD5, PLG, HGFAC, C1R, APOC2, HSD17B6, POR, MGAT1, CFH, SERPINA11, MTND4P20, CREG1, ACAA1, INHBC, ADH4,
CFB, OSGIN1, C2, RRBP1, F7, OGFR, HPN, AFM, CYP27A1, ALB, SERPINA3, MAT1A, KNG1, NAGLU, APOH, KHNYN, MBL2, TNIP1, F9, F2, SERPINA4, CYP8B1, ITIH2, AMBP, NR1H4,
TDO2, C9, EPHX1, FGL1, SLC39A14, CYP2C8, CYP2C9, AKR1C4, AGXT, ASGR1, MVP, SLC22A7, HPD, IL13RA1, ABCC6, MST1P2, RP4-608O15.3, TBC1D2B, AOX1, APOC1, TGOLN2, ALDH4A1, PRODH2, FTCD, CYP4A11,
ANPEP, FCGRT, NINJ1, TMEM176A, CPN2, ITIH3, ACOX2, SLC38A3, RP5-966M1.6, CTSA, HPX, TF, PCK2, CTSD, APCS, GLYCTK, GRN, TMBIM1, ACSM5, CCL15-CCL14, CYP4F2, GJB1, TM4SF5, BAAT, ORM1,
ITIH4, CERS2, SLCO1B1, UGT1A4, UGT2B10, GCKR, CYP2C18, ACSM2B, C1S, VNN1, UGT2B7, CFHR2, DPYS, LRG1, ITIH1, CPB2, TMEM127, ADH6, A1CF, C1RL, PROC, LAMP1, F5, C8A, BHMT2,
SERPIND1, VTN, CFI, C1QC, SAA4, CFHR5, HP, FGA, APOC3, SERPINF2, SLC15A3, FGB, UGT2B4, FABP1, CYP4F12, ASL, C6, MAN2B1, ANGPTL3, HNF4A, ASGR2, C4A, SLC28A1, FGG, NR1I2,
H6PD, SDS, HAO1, G6PC1, OAF, APOA5, ABCG8, ANG, OTC, ABCB4, HAO2, SLC25A47, FMO5, A2M, APOC4-APOC2, C3, FURIN, TOM1, C3P1, CYP2D6, STOM, GNS, SLC22A1, CYP2E1, C5
